Organism: Rattus norvegicus
Source: Gene Ontology annotations
Aspect: molecular function
Evidence codes: EXP inferred from experiment; IBA biological aspect of ancestor; IDA direct assay; IEA electronic annotation; ISO sequence orthology; ISS sequence or structural similarity

Genes annotated directly (5):
- Aadat (aminoadipate aminotransferase): enables, IDA PMID:1111529; IDA PMID:7493966; IEA; ISS; 2 more
- ENSRNOG00000064101: enables, IEA
- Got2 (glutamic-oxaloacetic transaminase 2): enables, IEA
- Kyat1 (kynurenine aminotransferase 1): enables, EXP PMID:2072101; EXP PMID:6783036; EXP PMID:7796908; IEA; 3 more
- Kyat3 (kynurenine aminotransferase 3): enables, IEA; ISS; IBA; ISO

GO term: L-kynurenine:2-oxoglutarate transaminase activity
Catalysis of the reaction: 2-oxoglutarate + L-kynurenine = H2O + kynurenate + L-glutamate. The product 4-(2-aminophenyl)-2,4-dioxobutanoate is converted into kynurenate by a spontaneous reaction. Also acts on 3-hydroxykynurenine to form xanthurenate.
Identifier: GO:0016212
Synonyms: kynurenine-oxoglutarate aminotransferase activity; kynurenine-oxoglutarate transaminase activity
Parent terms: is a transaminase activity
